Organism: Homo sapiens
Source: DIANA-TarBase v9

Targets supported by Luciferase Reporter Assay (1):
ERBB2

microRNA: hsa-miR-323b-5p
